Organism: Homo sapiens
Source: ChEA3, GTEx co-expression library
Content: the 300 genes whose expression follows the factor's most closely across GTEx samples

Co-expressed genes (300):
BMPR1A MSRB3 LPP LMOD1 TNS1 RBPMS CRTC3 TGFB1I1 CALD1 KANK2 PPP1R12A PDE5A HECTD2 METTL24 TCF7L1 MBNL1 VCL ADAMTS9-AS2 FLNA TLN1 PDZRN3 SPEG CPED1 RAB23 FERMT2
C1QTNF7 ANGPTL1 ZFHX3 MRGPRF WWTR1 CSPG4 PCSK7 SMAD4 ILK SETD1B MYL9 ROCK1 MRGPRF-AS1 ACTA2-AS1 MYH11 MARVELD1 KCNMB1 PPP1R12B ATF7 PALLD TNRC18 GUCY1A1 LDLRAD2 ESYT2 PCDHB12
MYLK PARD3B CSRP1 ARHGEF17 MCAM TMEM9B PRKG1 RASL12 SELENOM CCDC102A PDZRN4 TPM2 SCMH1 LINC01278 SLMAP ANO6 SPOP YAP1 ITGA1 FTX MEF2D AKT3 TEAD3 ACTN1 RASSF3
RRAS DIP2C SRF DSTN ENAH MYOCD PDLIM7 CAVIN1 KCNQ4 AOC3 TBC1D1 FOXP1 ZBTB8A SORBS1 KCTD10 PHC3 FBXL22 HSPG2 CRTAP CC2D2A SMTN TOR1AIP1 FOXJ2 MBNL1-AS1 ADARB1
TTC28 TAGLN TMEM200B RNF180 MAMDC2 DIXDC1 RSU1 DORIP1 BAG2 ATL3 EPC2 ZBTB10 LIMS2 PCDHB7 ARHGEF25 SYNPO2 CNN1 EOGT SNX9 TSPAN2 GPR20 AMIGO2 PARVA LAMA5 ARHGAP10
COL14A1 GPC4 KCNMA1 LRCH2 COL4A2 ACTA2 MRGPRD SH3BGRL IRAG1 DIAPH2 PTGIS MOB2 UBR1 RNF217 CASP12 ZNF639 ARHGAP6 SYDE1 LATS1 KIF13A PPP1CB PRSS23 RAP1A INPP5B PKD2
SLC4A7 LRRFIP1 FILIP1L ERCC6L2 ZNF343 TMEM109 STON1 ADAMTSL3 CCDC50 CAPN7 FOXN3 FAT4 SSPN POGLUT3 FGFR1 GPR21 PCDHB9 MAP7D3 KLF9 ALDH1B1 CLIC4 EMSY PRUNE2 ABL1 NTF3
PGM5 RBMS3 SVIL RAI2 FAM20B AFAP1 TRABD2B EVC2 IMMP2L WTIP STXBP4 LZTS2 DPYSL3 NR2F2-AS1 ESD ZNF34 SLIT3 ATRX FZD7 SETMAR CLCN3 PCDHB11 EIPR1 EMILIN1 MYL6
DCHS1 PAWR PRDM11 TNFSF12 DHX35 FHL1 TES TTC23 LATS2 SSBP2 RERG PBX1 PIK3CA STK3 SOD3 CZIB NACC1 LETR1 PHLDB2 SIX5 MFAP4 ANTXR2 CWF19L2 FRY TASP1
ASH1L SOX13 ARPC5L SLC12A4 TCEAL1 MED13L RHOB CCDC107 ZEB1 STK38L PCDHB18P DVL3 REM1 COL8A2 ZNF280D ATP8B2 ADIRF KLHL20 TMEM47 OSBPL5 CNTLN ARNT PHF2 EHBP1L1 VEZF1
DENND6A ISLR LRP6 UNC45A EPC1 LSM4 TWSG1 SOS1 ZKSCAN8 ZNF362 NPR2 MYADM ZNF704 LSM14A RSF1 DESI1 ROCK2 PBRM1 TXNL4A MINDY4 C6orf62 ZBTB16 EDNRA PRICKLE2 MAFK
BICRAL MPDZ JAK2 LRCH1 COL18A1 GTF2IRD2B HDX MIPOL1 PDGFRB CTF1 PTRHD1 C1QTNF2 FBXL3 NR2F2 PRDX5 UBE2Q2 STAG1 PITPNB JPH2 ARHGEF39 SNX33 TAF5L RTL8B KANSL1L SHPRH

Transcription factor: SETBP1 (SET binding protein 1)
